Disease: vasculogenic impotence
Species: Xenopus tropicalis
Database: Alliance of Genome Resources disease annotations
Description: An impotence that is characterized by an inability to achieve and maintain an erection due to defects in the arterial blood flow to the penis or a defect in venous occlusive function allowing blood drainage from the erectile tissue.
Identifier: DOID:4762
Synonyms: arteriogenic impotence; Penile Venous Leakage; venogenic impotence
Parent terms: is a impotence
Evidence codes: IEA electronic annotation

Associated genes (2):
- pde5a (phosphodiesterase 5A): implicated via orthology, IEA based on Pde5a (Rno)
- tgfbr2 (transforming growth factor beta receptor 2): marker via orthology, IEA based on TGFBR2 (Hsa)
